cytosolic ribosome assembly
Sus scrofa, Gene Ontology annotations

The aggregation, arrangement and bonding together of the large and small ribosomal subunits into a functional cytosolic ribosome. Distinct stages of this process take place first in the nucleolus, then in the nucleus and finally in the cytosol.

Identifier: GO:0042256
Synonyms: mature ribosome assembly
Parent terms: is a ribosome assembly
Child terms with annotated genes: cytosolic small ribosomal subunit assembly (3)
Aspect: biological process
Evidence codes: IEA electronic annotation

Genes annotated directly: involved in, IEA (5):
- DDX3X (DEAD-box helicase 3 X-linked)
- EFL1 (elongation factor like GTPase 1)
- EIF6 (eukaryotic translation initiation factor 6)
- SBDS (SBDS ribosome maturation factor)
- ZNF574 (zinc finger protein 574)

Further genes annotated to more specific terms (3):
PRKDC, ABT1, XRCC5
